Disease: immunodeficiency-centromeric instability-facial anomalies syndrome
Species: Homo sapiens
Database: Alliance of Genome Resources disease annotations
Description: A syndrome characterized by immunodeficiency, rearrangements in the vicinity of the centromeres of chromosomes 1, 9, and 16 and facial anomalies in most cases.
Identifier: DOID:0090007
Synonyms: centromeric instability, immunodeficiency syndrome; ICF syndrome; immunodeficiency syndrome, variable
Parent terms: is a autosomal recessive disease; is a primary immunodeficiency disease; is a Chromosome Aberrations; is a Craniofacial Abnormalities
Child terms with annotated genes: immunodeficiency-centromeric instability-facial anomalies syndrome 1 (1); immunodeficiency-centromeric instability-facial anomalies syndrome 2 (1); immunodeficiency-centromeric instability-facial anomalies syndrome 3 (1); immunodeficiency-centromeric instability-facial anomalies syndrome 4 (1)
Evidence codes: IEA electronic annotation

Associated genes (1):
- ZBTB24 (zinc finger and BTB domain containing 24): implicated via orthology, IEA based on zbtb24 (Dre)

Further genes annotated to more specific terms (3):
- HELLS (helicase, lymphoid specific)
- CDCA7 (cell division cycle associated 7)
- DNMT3B (DNA methyltransferase 3 beta)
